Organism: Homo sapiens
Source: Harmonizome dataset InterPro Predicted Protein Domain Annotations
Set type: protein domain
Association: protein-protein domain associations by sequence similarity to domain signatures
Measurement: association by computational motif search

Genes (41):
KIF27, KIF5B, KIF23, KIF3A, KIF12, KIF1C, KIF13B, KIF7, KIF3B, KIF1A, KIF16B, KIF14, KIF25, KIF2A, KIF2B, STARD9, KIF13A, KIF6, KIF20A, KIF4B, KIF21A, KIF9, KIFC1, KIF21B, KIF22,
KIF17, KIF3C, KIF4A, KIF2C, KIF24, KIF19, KIFC2, KIF5A, KIF1B, KIF18A, KIF11, KIF5C, KIFC3, CENPE, KIF20B, KIF18B

Gene set: Kinesin motor domain, conserved site
Link: https://www.ebi.ac.uk/interpro/entry/IPR019821
